# Leukemia_Mullighan07_444genes

Organism: Homo sapiens
Source: GeneSigDB
Tissue: Leukemia
Study organism: Human
Platform: affy_U133A
Source paper: PMID 17597811, SuppTable21

Supplementary Table 2. 444 U133A probe sets differentially expressed between NPM1-mutant and all NPM1-wild-type pediatric AML cases

Genes (394):
CA12, HOXC4, HUS1, ARL4C, SVIL, POU3F1, SUN2, GPR6, ATF5, LUZP4, NFATC1, HOXA4, H3C10, ACLY, WHRN, AHI1, LPAR6, PLCB4, SCGB1D1, TCEAL9, CDK5R1, UBE2K, GDI2, GNRHR, RAP2A,
PYGB, ATP9A, SC5D, FBXO28, TCF7, ARIH2, KPNA4, DST, LIMS1, COPS5, DSC1, RYBP, XPNPEP1, RETREG1, PLEKHG3, SCHIP1, ADCY7, IDE, RBM5, TCP10L3, EPHA1, VCP, GP5, WRAP73, SELENOP,
CHST7, CARM1, ARID3B, ALX1, RSRC1, ZNF287, PPARGC1A, HSP90AA1, CETN1, CARD9, ZFR2, SEL1L3, RARA, IQCE, RAB38, ARL6IP4, MSH3, LTBP4, ZNF322P1, PHB2, CAPN3, HOXA2, EXOSC7, UXT, HOXB3,
DUSP5, AC114546.1, MCHR1, CD84, LHFPL6, FOXO3, UBR2, IP6K1, PSMA6, TRPM8, GPR21, CLXN, QARS, RER1, DGKD, RHEB, DENND3, ABCD1, DHFR, SOX13, BMPR1A, TMT1A, PDS5B, LEPROT, ZNF135,
ZMYM2, RP1-256G22.1, FKBP1B, KRT10, PAK1IP1, HTRA1, ALK, LRP4, TRAPPC3, RGSL1, ZNF768, LAMP5, SNRK, CACNA2D1, RBM25, PTPN11, RAB4A, MPHOSPH6, HSD17B4, NFE2, EXOSC4, RAD51, CCDC28A, CACNA1I, RPL28,
RAD50, TMEM14A, DCUN1D4, KCNE5, AQP3, ATRX, NFYC, TRAF3IP3, LRRN2, HOXA3, NHERF1, GPI, HOXA6, MEF2A, TMEM243, ARFIP1, GNAQ, TOP1, HOXB2, MTX2, ELOC, FRY, TNC, GK, RAPSN,
CSTF1, GPR137B, HMGN5, HEG1, PI4KB, TMPRSS2, COL4A5, ADAM12, KIF22, TM2D3, HOXA10, HSPB1, MRE11, MAP4K1, SLC46A3, EML2, PLSCR2, FEM1B, PKN2, PCDHGC3, OSTF1, MACIR, CD200, CS, RAB11A,
AC093158.1, RTN2, LAX1, RASSF7, UGGT1, HOXD4, SDS, MEIS1, NCAM2, AP5Z1, SPTAN1, SERINC3, DLC1, EIF3F, HMGB1, CENPI, CRP, TUFM, BCAT1, CYB5R5, INSIG1, MAGEA9, PSG9, RNF130, ERG28,
POU6F1, CREG1, ITGAX, EGFL6, XRCC6, HPCAL1, MPHOSPH8, NBL1, MTCL1, SLIT3, RUNX1T1, GABBR2, TECTA, OAZ3, FADS1, CTBP2, FCAR, FAM171A1, SPINK2, DZIP3, CTH, TRAF6, CCL23, SPDL1, PMAIP1,
KCNQ1, CAMKK2, SP3, CHRM5, CNOT4, NEK7, SSX4B, GPR135, TRPM4, RP4-621B10.6, SURF1, HOXA7, EMC1, RTL8C, UGT2B15, B4GALT4, SNX10, EDDM3A, SPG7, HOXB5, SIX6, FLAD1, NFE2L2, ATP10A, GOT1,
AK2, KYNU, FAM131A, GPM6B, TNFRSF25, WWP1, PDCD1, ACO1, LDLR, HOXB6, CYP2C18, ATM, ZNF780A, AGBL5, NPAT, PLCB3, PPM1F, PURA, PDE3A, TJP2, TST, RAD1, CAT, PKNOX1, RETN,
APRT, CHGB, CD7, IL15, POLR1G, ZMYND10, GHITM, KIF3A, HFE, CLN8, ADAR, CA7, RNU1-1, CEP135, GP6, PDE2A, MAN2A2, HOXB9, DCK, GAD1, PTPN4, UBE2L3, GRHPR, PDE4D, NIPBL,
CD34, PPP1R16B, PBX3, PPP1R8, UNKL, MAP3K5, ORC6, EIF3D, BTN2A2, EMC9, BEX3, RP11-727A23.5, ST3GAL2, TFDP2, RP11-496I2.2, CD47, XPC, TERF2, DOCK9, MFAP3, MIR3187, CCDC15, SSX2IP, TNS3, ESYT1,
TVP23B, SH3BP2, EHD1, GTSE1, METAP2, WNT5A, RP11-248N6.1, SH3GL1, SMC4, CHST5, TANK, EPHX2, MYO1C, FXYD5, EPHB2, PRAME, CNR1, CAPRIN2, SSX7, HOXA5, RRP9, CDK2, MAP3K7, TXNIP, CAVIN2,
NUP43, PTCH1, SERPINF1, SRPK2, RWDD1, ACSM3, ST14, TGS1, PI4K2A, CFLAR, TMCO1, TBC1D17, EEF1D, LGR4, POLR2C, INSL3, VOPP1, COMMD4, CLSPN, PLEKHO1, GJB3, TTC21B, SLC39A1, MT1P3, H4C3,
OGFOD3, APTX, PCSK6, PES1, CHMP2B, NCOA2, WNK1, RERE, SCRN1, ASRGL1, MLNR, PDX1, MBNL2, MYBPC3, ETFDH, RP1-170O19.21, FHL1, TRIM38, GUCA1B
